GO term: insulin receptor recycling
Species: Bos taurus
Database: Gene Ontology annotations
Description: The process that results in the return of an insulin receptor to an active state at the plasma membrane. An active state is when the receptor is ready to receive an insulin signal. Internalized insulin receptors can be recycled to the plasma membrane or sorted to lysosomes for protein degradation.
Identifier: GO:0038020
Parent terms: is a receptor recycling; part of positive regulation of insulin receptor signaling pathway
Aspect: biological process
Evidence codes: IEA electronic annotation

Genes annotated directly (3):
- CTSD (cathepsin D): involved in, IEA
- PTPN1 (protein tyrosine phosphatase non-receptor type 1): involved in, IEA
- SORL1 (sortilin related receptor 1): involved in, IEA
